GO term: peptidyl-tyrosine phosphorylation
Species: Mus musculus
Database: Gene Ontology annotations
Description: The phosphorylation of peptidyl-tyrosine to form peptidyl-O4'-phospho-L-tyrosine.
Identifier: GO:0018108
Parent terms: is a protein phosphorylation
Child terms with annotated genes: tyrosine phosphorylation of STAT protein (8); peptidyl-tyrosine autophosphorylation (15); activation of Janus kinase activity (8)
Aspect: biological process
Evidence codes: IDA direct assay; IMP mutant phenotype; ISO sequence orthology; ISS sequence or structural similarity

Genes annotated directly (42):
- Abl1 (Abl proto-oncogene 1, non-receptor tyrosine kinase): acts upstream of or within, IDA (has input Raph1) PMID:20417104 | involved in, IDA (has input Plscr1) PMID:11390389; IDA PMID:9109492
- Abl2 (ABL proto-oncogene 2, non-receptor tyrosine kinase): involved in, IDA PMID:12748290; ISO
- Btk (Bruton agammaglobulinemia tyrosine kinase): acts upstream of or within, IDA PMID:10872802 | involved in, ISO
- Clk1 (CDC-like kinase 1): acts upstream of or within, IDA PMID:1825055; IDA PMID:1986248
- Clk2 (CDC-like kinase 2): acts upstream of or within, IDA PMID:9307018
- Clk3 (CDC-like kinase 3): acts upstream of or within, IDA PMID:9307018
- Clk4 (CDC like kinase 4): acts upstream of or within, IDA PMID:9307018
- Csf1r (colony stimulating factor 1 receptor): involved in, IDA PMID:8007983; ISO
- Ddr1 (discoidin domain receptor family, member 1): acts upstream of or within, IDA (occurs in mesangial cell) PMID:12397034
- Dyrk1a (dual-specificity tyrosine phosphorylation regulated kinase 1a): acts upstream of or within, IDA PMID:21470964; ISO PMID:9748265 | involved in, ISS; ISO
- Dyrk2 (dual-specificity tyrosine phosphorylation regulated kinase 2): acts upstream of or within, ISO PMID:9748265
- Dyrk3 (dual-specificity tyrosine phosphorylation regulated kinase 3): acts upstream of or within, ISO PMID:9748265
- Egf (epidermal growth factor): acts upstream of or within, IDA PMID:14561752
- Ephb2 (Eph receptor B2): acts upstream of or within, IDA PMID:17686994 | involved in, IDA PMID:21029865
- Fgr (FGR proto-oncogene, Src family tyrosine kinase): involved in, IDA PMID:15561106; ISO
- Fyn (Fyn proto-oncogene, Src family tyrosine kinase): acts upstream of or within, IDA PMID:10872802; IDA (has input Kirrel1) PMID:17923684; IMP (occurs in glomerular tuft) PMID:17923684; IDA (occurs in T cell) PMID:8175795; 2 more | involved in, IDA PMID:12681493; IDA (has input UniProtKB:Q14643) PMID:28598420; ISO
- Gp6 (glycoprotein 6 platelet): acts upstream of or within, IDA PMID:28032533
- Il12rb1 (interleukin 12 receptor, beta 1): acts upstream of or within, IMP (has input Jak2) PMID:11489994
- Il12rb2 (interleukin 12 receptor, beta 2): acts upstream of or within, IMP (has input Stat4) PMID:11489994; IMP (has input Jak2) PMID:11489994
- Jak1 (Janus kinase 1): acts upstream of or within, IDA PMID:10872802
- Jak2 (Janus kinase 2): acts upstream of or within, IDA PMID:10872802
- Jak3 (Janus kinase 3): acts upstream of or within, IDA PMID:10872802
- Kit (Kit proto-oncogene receptor tyrosine kinase): acts upstream of or within, IDA PMID:10872802 | involved in, ISO
- Lck (lck proto-oncogene, Src family tyrosine kinase): acts upstream of or within, IDA (occurs in B cell) PMID:7499277; IDA (occurs in T cell) PMID:8175795 | involved in, ISO
- Lyn (Lyn proto-oncogene, Src family tyrosine kinase): acts upstream of or within, IDA PMID:10872802; IDA PMID:16249387; IDA (occurs in B cell) PMID:7499277 | involved in, IDA PMID:11672542; IDA PMID:12681493; IMP PMID:28098138; ISO
- Pdgfra (platelet derived growth factor receptor, alpha polypeptide): involved in, IDA PMID:20110689; ISO
- Pdgfrb (platelet derived growth factor receptor, beta polypeptide): involved in, IDA PMID:14624252; ISO
- Pkdcc (protein kinase domain containing, cytoplasmic): involved in, IDA PMID:25171405; ISO
- Ptk2 (PTK2 protein tyrosine kinase 2): acts upstream of or within, IDA (has input PR:000049935; has output PR:000049934) PMID:27994061
- Ptk2b (PTK2 protein tyrosine kinase 2 beta): involved in, IDA PMID:17537919; ISO
- Ptpn4 (protein tyrosine phosphatase, non-receptor type 4): acts upstream of or within, IDA (occurs in postsynaptic density; has output PR:000046192) PMID:33158444
- Pxn (paxillin): acts upstream of or within, IDA PMID:15467718
- Reln (reelin): acts upstream of or within, IDA (occurs in CNS neuron (sensu Vertebrata); occurs in cerebral cortex; has input Dab1) PMID:12526740; IDA (occurs in CNS neuron (sensu Vertebrata); occurs in cerebral cortex; has input Fyn) PMID:12526740
- Sh2d1b1 (SH2 domain containing 1B1): acts upstream of or within, IDA (occurs in natural killer cell) PMID:16127454
- Sh2d1b2 (SH2 domain containing 1B2): acts upstream of or within, IDA (occurs in natural killer cell) PMID:16127454
- Src (src proto-oncogene, non-receptor tyrosine kinase): acts upstream of or within, IDA PMID:12526740; ISO PMID:22732588 | involved in, IMP (has input PR:000059599; has output PR:000059598) PMID:27505886
- Stat5a (signal transducer and activator of transcription 5A): acts upstream of or within, IDA PMID:12388746
- Syk (spleen tyrosine kinase): acts upstream of or within, IDA PMID:10872802; IDA (occurs in B cell) PMID:7499277; IDA PMID:8798454; IDA PMID:9099676 | involved in, IMP PMID:16456001; ISS
- Tek (TEK receptor tyrosine kinase): involved in, IDA PMID:7958865
- Ttk (Ttk protein kinase): acts upstream of or within, IDA PMID:1375325
- Wee1 (WEE 1 homolog 1 (S. pombe)): acts upstream of or within, IDA (has input Cdk1) PMID:15459478
- Zap70 (zeta-chain (TCR) associated protein kinase): acts upstream of or within, IDA PMID:8798454; IMP (occurs in T cell) PMID:9208839; ISO PMID:22732588; ISO PMID:23620790

Genes annotated directly: involved in, ISO (11):
Egfr, Epha3, Erbb2, Fgfr1, Fgfr2, Flt4, Hk1, Insr, Map2k2, Ptpn6, Srms

Genes annotated directly: involved in, ISS; ISO (12):
Blk, Ddr2, Efemp1, Erbb4, Fer, Fes, Fgfr4, Flt1, Hck, Kdr, Ntrk1, Pdgfb

Further genes annotated to more specific terms (17):
Prl3d1 Ros1 Prlr Agtr1a Pibf1 Ltk Igf1r Osm Il15 Il3 Lif Alk Mapk3 Ptk6 Ghr Aatk Il21
